Organism: Schizosaccharomyces pombe
Source: Gene Ontology annotations
Aspect: molecular function
Evidence codes: IBA biological aspect of ancestor; IDA direct assay

Genes annotated directly (1):
- myh1 (DNA adenine glycosylase Myh1): enables, IDA PMID:9737967; IBA

GO term: adenine/guanine mispair binding
Binding to a double-stranded DNA region containing an A/G mispair.
Identifier: GO:0035485
Synonyms: A/G mispair binding; guanine-adenine mispair binding
Parent terms: is a mismatched DNA binding
